Organism: Mus musculus
Source: Mouse Genome Informatics, Mammalian Phenotype annotations of single-gene genotypes

Genes whose perturbation gives this phenotype (78):
- Cd83 (CD83 antigen): Cd83<lcd4>/Cd83<lcd4> PMID:15322158
- Il23r (interleukin 23 receptor): Il23r<tm1Kuch>/Il23r<tm1Kuch> PMID:19414740; Il23r<tm1.1Kuch>/Il23r<tm1.1Kuch> PMID:19433802
- Cd84 (CD84 antigen): Cd84<tm1Pls>/Cd84<tm1Pls> PMID:20153220
- Gadd45b (growth arrest and DNA-damage-inducible 45 beta): Gadd45b<tm1Flv>/Gadd45b<tm1Flv> PMID:14691480
- Pgap3 (post-GPI attachment to proteins 3): Pgap3<tm1.1Ymra>/Pgap3<tm1.1Ymra> PMID:22227195
- Nfkb1 (nuclear factor of kappa light polypeptide gene enhancer in B cells 1, p105): Nfkb1<tm1Bal>/Nfkb1<tm1Bal> PMID:14568969
- Cd22 (CD22 antigen): Cd22<m2Btlr>/Cd22<m2Btlr>
- Ifnar2 (interferon (alpha and beta) receptor 2): Ifnar2<tm1Pjh>/Ifnar2<tm1Pjh> PMID:18256672
- Il6ra (interleukin 6 receptor, alpha): Il6ra<tm1Saj>/Il6ra<tm1Saj> PMID:20083667
- Ppp3cb (protein phosphatase 3, catalytic subunit, beta isoform): Ppp3cb<M1Btlr>/Ppp3cb<M1Btlr>; Ppp3cb<M1Btlr>/Ppp3cb<+>; Ppp3cb<m2Btlr>/Ppp3cb<m2Btlr>; 1 more
- Cd4 (CD4 antigen): Cd4<tm1Mak>/Cd4<tm1Mak> PMID:1832488; Cd4<tm1Litt>/Cd4<tm1Litt> PMID:8467804
- Il23a (interleukin 23, alpha subunit p19): Il23a<tm1Ngh>/Il23a<tm1Ngh> PMID:14978083; Il23a<tm1Dnax>/Il23a<tm1Dnax> PMID:15657292
- Vav1 (vav guanine nucleotide exchange factor 1): Vav1<tm4Tyb>/Vav1<tm4Tyb> PMID:20009105
- Il2 (interleukin 2): Il2<tm1Hor>/Il2<tm1Hor> PMID:1830926
- Rel (Rel proto-oncogene, NFKB subunit): Rel<tm1Hcl>/Rel<tm1Hcl> PMID:12235116
- Prkcq (protein kinase C, theta): Prkcq<tm1Litt>/Prkcq<tm1Litt> PMID:15528385
- Slamf1 (signaling lymphocytic activation molecule family member 1): Slamf1<tm1Vei>/Slamf1<tm1Vei> PMID:15539156
- Sphk2 (sphingosine kinase 2): Sphk2<tm1.1Stlp>/Sphk2<tm1.1Stlp> PMID:17947634
- Mir155 (microRNA 155): Mir155<tm1.1Brd>/Mir155<tm1.1Brd> PMID:17463290
- Ptpn13 (protein tyrosine phosphatase, non-receptor type 13): Ptpn13<tm1Gru>/Ptpn13<tm1Gru> PMID:17306571
- Myd88 (myeloid differentiation primary response gene 88): Myd88<tm1.1Defr>/Myd88<tm1.1Defr> PMID:26136579
- Trim30a (tripartite motif-containing 30A): Trim30a<tm1Yjk>/Trim30a<tm1Yjk> PMID:24756037
- Fcer1g (Fc receptor, IgE, high affinity I, gamma polypeptide): Fcer1g<tm1Tks>/Fcer1g<tm1Tks> PMID:10843660
- Skap1 (src family associated phosphoprotein 1): Skap1<Gt713Lex>/Skap1<Gt713Lex> PMID:17646386
- Cd247 (CD247 antigen): Cd247<m1Btlr>/Cd247<m1Btlr>
- Tnfrsf4 (tumor necrosis factor receptor superfamily, member 4): Tnfrsf4<tm1Nik>/Tnfrsf4<tm1Nik> PMID:10975814; Tnfrsf4<tm1Mfb>/Tnfrsf4<tm1Mfb> PMID:10626892
- Cd69 (CD69 antigen): Cd69<tm1Naka>/Cd69<tm1Naka> PMID:22474373
- Nme2 (NME/NM23 nucleoside diphosphate kinase 2): Nme2<Gt(69C10)Cmhd>/Nme2<Gt(69C10)Cmhd> PMID:20884616
- H2-T23 (histocompatibility 2, T region locus 23): H2-T23<tm1Cant>/H2-T23<tm1Cant> PMID:17509909; H2-T23<tm2Cant>/H2-T23<tm2Cant> PMID:17509909; H2-T23<tm2Cant>/H2-T23<tm2Cant> PMID:19047627
- Il12a (interleukin 12a): Il12a<tm1Jm>/Il12a<tm1Jm> PMID:8766560
- Il12b (interleukin 12b): Il12b<tm1Jm>/Il12b<tm1Jm> PMID:8766560
- Ier3 (immediate early response 3): Ier3<tm1Mxw>/Ier3<tm1Mxw> PMID:19923449
- H2-Ab1 (histocompatibility 2, class II antigen A, beta 1): H2-Ab1<b-tm1Doi>/H2-Ab1<b-tm1Doi> PMID:1909605
- Tnfaip8l2 (tumor necrosis factor, alpha-induced protein 8-like 2): Tnfaip8l2<tm1Yhcn>/Tnfaip8l2<tm1Yhcn> PMID:18455983
- Retnlb (resistin like beta): Retnlb<tm1Lex>/Retnlb<tm1Lex> PMID:27397737
- Inpp5d (inositol polyphosphate-5-phosphatase D): Inpp5d<tm1Rkh>/Inpp5d<tm1Rkh> PMID:10606629
- H2-DMa (histocompatibility 2, class II, locus DMa): H2-DMa<tm1Luc>/H2-DMa<tm1Luc> PMID:8598041; H2-DMa<tm1Lkrl>/H2-DMa<tm1Lkrl> PMID:8638109
- Foxp3 (forkhead box P3): Foxp3<tm3(HBEGF/GFP)Ayr>/Foxp3<tm3(HBEGF/GFP)Ayr> PMID:17136045; Foxp3<tm2Flv>/Y PMID:17220876; Foxp3<tm3Tch>/Y PMID:17273171; 2 more
- Nfatc2 (nuclear factor of activated T cells, cytoplasmic, calcineurin dependent 2): Nfatc2<tm1Srf>/Nfatc2<tm1Srf> PMID:14573689
- Rras2 (RAS oncogene related 2): Rras2<Gt(OST361011)Lex>/Rras2<Gt(OST361011)Lex> PMID:19561613
- Cd59a (CD59a antigen): Cd59a<tm1Bpm>/Cd59a<tm1Bpm> PMID:17296227
- Prkd2 (protein kinase D2): Prkd2<tm1.1Daca>/Prkd2<tm1.1Daca> PMID:20819079
- Itgal (integrin alpha L): Itgal<tm1Bll>/Itgal<tm1Bll> PMID:30194420; Itgal<tm1Bll>/Itgal<+> PMID:30194420
- Sh2d1a (SH2 domain containing 1A): Sh2d1a<tm1Pls>/Sh2d1a<tm1Pls> PMID:15539156; Sh2d1a<tm1Vei>/Sh2d1a<tm1Vei> PMID:15539156; Sh2d1a<tm1Pls>/Sh2d1a<tm1Pls> PMID:20153220; 1 more
- Ccr6 (C-C motif chemokine receptor 6): Ccr6<tm1Gma>/Ccr6<tm1Gma> PMID:11254677; Ccr6<tm1Lira>/Ccr6<tm1Lira> PMID:19305396; Ccr6<tm1.1Jmf>/Ccr6<tm1.1Jmf> PMID:19662682
- Snrnp40 (small nuclear ribonucleoprotein 40 (U5)): Snrnp40<em1Btlr>/Snrnp40<swp> PMID:31427773
- Crtam (cytotoxic and regulatory T cell molecule): Crtam<tm1Achn>/Crtam<tm1Achn> PMID:18329370
- Plxna1 (plexin A1): Plxna1<tm1Kik>/Plxna1<tm1Kik> PMID:16715077
- Bhlhe40 (basic helix-loop-helix family, member e40): Bhlhe40<tm1Tan>/Bhlhe40<tm1Tan> PMID:11668339
- Tnf (tumor necrosis factor): Tnf<tm2Gkl>/Tnf<+> PMID:18439426; Tnf<tm2Gkl>/Tnf<+> PMID:18854186
- Hsh2d (hematopoietic SH2 domain containing): Hsh2d<tm1Viss>/Hsh2d<tm1Viss> PMID:16880512
- Sema4a (sema domain, immunoglobulin domain (Ig), transmembrane domain (TM) and short cytoplasmic domain, (semaphorin) 4A): Sema4a<tm1Kik>/Sema4a<tm1Kik> PMID:15780988
- Arhgef5 (Rho guanine nucleotide exchange factor 5): Arhgef5<tm1.1Dwu>/Arhgef5<tm1.1Dwu> PMID:19713215
- Map2k3 (mitogen-activated protein kinase kinase 3): Map2k3<tm1Flv>/Map2k3<tm1Flv> PMID:12151339
- Itk (IL2 inducible T cell kinase): Itk<m1Btlr>/Itk<m1Btlr>
- Rhog (ras homolog family member G): Rhog<tm1Tnr>/Rhog<tm1Tnr> PMID:14701744
- Il7r (interleukin 7 receptor): Il7r<tm1Abra>/Il7r<tm1Abra> PMID:17325202
- Zbtb7b (zinc finger and BTB domain containing 7B): Zbtb7b<tm1Itan>/Zbtb7b<tm1.1Tani> PMID:18776907
- Cacnb3 (calcium channel, voltage-dependent, beta 3 subunit): Cacnb3<tm1Acv>/Cacnb3<tm1Acv> PMID:17028169
- Tbx21 (T-box 21): Tbx21<tm1Glm>/Tbx21<tm1Glm> PMID:16827899
- Cd28 (CD28 antigen): Cd28<tm1Mak>/Cd28<tm1Mak> PMID:7688139; Cd28<tm1Mak>/Cd28<tm1Mak> PMID:10795741
- Rnf128 (ring finger protein 128): Rnf128<tm1.1Flv>/Rnf128<tm1.1Flv> PMID:19805371; Rnf128<tm1.1Flv>/Y PMID:19805371
- Mmp3 (matrix metallopeptidase 3): Mmp3<tm1Mrl>/Mmp3<tm1Mrl> PMID:15470062
- Stk4 (serine/threonine kinase 4): Stk4<tm1.2Wtao>/Stk4<tm1.2Wtao> PMID:19692642
- Cacnb4 (calcium channel, voltage-dependent, beta 4 subunit): Cacnb4<lh>/Cacnb4<lh> PMID:17028169
- Nup210 (nucleoporin 210): Nup210<tm1.1Mdan>/Nup210<tm1.1Mdan> PMID:29736031
- Ppia (peptidylprolyl isomerase A): Ppia<tm1Lubn>/Ppia<tm1Lubn> PMID:15308100
- Havcr1 (hepatitis A virus cellular receptor 1): Havcr1<tm1Kuch>/Havcr1<tm1Kuch> PMID:22773818
- Ciita (class II transactivator): Ciita<tm1Ccum>/Ciita<tm1Ccum> PMID:8624807
- Il21 (interleukin 21): Il21<tm1Lex>/Il21<tm1Lex> PMID:18602282
- Mbd2 (methyl-CpG binding domain protein 2): Mbd2<tm1Bh>/Mbd2<tm1Bh> PMID:34420035
- Aire (autoimmune regulator): Aire<tm1Mand>/Aire<+> PMID:18414681; Aire<tm1.1Doi>/Aire<tm1.1Doi> PMID:18414681; Aire<tm1Mand>/Aire<tm1.1Doi> PMID:18414681
- Ighm (immunoglobulin heavy constant mu): Ighm<tm1Cgn>/Ighm<tm1Cgn> PMID:10843660
- Fyn (Fyn proto-oncogene, Src family tyrosine kinase): Fyn<tm1Sor>/Fyn<tm1Sor> PMID:15539156
- Ackr4 (atypical chemokine receptor 4): Ackr4<tm1.1Rjbn>/Ackr4<tm1.1Rjbn> PMID:20562329
- Cd27 (CD27 antigen): Cd27<tm1Jbo>/Cd27<tm1Jbo> PMID:11062504
- Icos (inducible T cell co-stimulator): Icos<tm1Shr>/Icos<tm1Shr> PMID:11343122; Icos<tm1Dgry>/Icos<tm1Dgry> PMID:17549732
- Cd44 (CD44 antigen): Cd44<tm2Kmz>/Cd44<tm2Kmz> PMID:16098130

Further genes annotated to more specific terms (79):
- Ecm1 (extracellular matrix protein 1)
- Ndfip1 (Nedd4 family interacting protein 1)
- Il33 (interleukin 33)
- Il4 (interleukin 4)
- Ptx3 (pentraxin related gene)
- Cd274 (CD274 antigen)
- Retnla (resistin like alpha)
- Rcan1 (regulator of calcineurin 1)
- Fas (Fas cell surface death receptor)
- Usp15 (ubiquitin specific peptidase 15)
- Cebpb (CCAAT/enhancer binding protein beta)
- Gadd45g (growth arrest and DNA-damage-inducible 45 gamma)
- Exph5 (exophilin 5)
- Trim27 (tripartite motif-containing 27)
- Ifngr2 (interferon gamma receptor 2)
- Gkn2 (gastrokine 2)
- Nfatc1 (nuclear factor of activated T cells, cytoplasmic, calcineurin dependent 1)
- Nod2 (nucleotide-binding oligomerization domain containing 2)
- Gpr84 (G protein-coupled receptor 84)
- Map3k4 (mitogen-activated protein kinase kinase kinase 4)
- Rad50 (RAD50 double strand break repair protein)
- Tlr4 (toll-like receptor 4)
- Cxcr2 (C-X-C motif chemokine receptor 2)
- Atf3 (activating transcription factor 3)
- Il6 (interleukin 6)
- Stat6 (signal transducer and activator of transcription 6)
- Il18 (interleukin 18)
- Il4ra (interleukin 4 receptor, alpha)
- Il20rb (interleukin 20 receptor beta)
- Chi3l1 (chitinase 3 like 1)
- Flt3l (FMS-like tyrosine kinase 3 ligand)
- Tslp (thymic stromal lymphopoietin)
- Cd40lg (CD40 ligand)
- Ccrl2 (C-C motif chemokine receptor-like 2)
- Cd74 (CD74 antigen (invariant polypeptide of major histocompatibility complex, class II antigen-associated))
- Ripk2 (receptor (TNFRSF)-interacting serine-threonine kinase 2)
- Cd276 (CD276 antigen)
- Rag2 (recombination activating gene 2)
- Samsn1 (SAM domain, SH3 domain and nuclear localization signals, 1)
- Pirb (paired Ig-like receptor B)
- Mpz (myelin protein zero)
- Il27ra (interleukin 27 receptor, alpha)
- Irf5 (interferon regulatory factor 5)
- Jund (jun D proto-oncogene, AP-1 transcription factor subunit)
- Nos2 (nitric oxide synthase 2, inducible)
- Rgs16 (regulator of G-protein signaling 16)
- Il1rl1 (interleukin 1 receptor-like 1)
- Il13 (interleukin 13)
- Nfatc2ip (nuclear factor of activated T cells, cytoplasmic, calcineurin dependent 2 interacting protein)
- Npy1r (neuropeptide Y receptor Y1)
- Ahnak (AHNAK nucleoprotein)
- Il21r (interleukin 21 receptor)
- C3ar1 (complement component 3a receptor 1)
- Dennd1b (DENN domain containing 1B)
- Mapk14 (mitogen-activated protein kinase 14)
- Il18r1 (interleukin 18 receptor 1)
- Btn2a2 (butyrophilin, subfamily 2, member A2)
- Pawr (pro-apoptotic WT1 regulator)
- Mog (myelin oligodendrocyte glycoprotein)
- Tlr9 (toll-like receptor 9)
- Pdlim2 (PDZ and LIM domain 2)
- Nlrp10 (NLR family, pyrin domain containing 10)
- Tnfrsf21 (tumor necrosis factor receptor superfamily, member 21)
- Cd81 (CD81 antigen)
- Zbtb46 (zinc finger and BTB domain containing 46)
- Pcgf2 (polycomb group ring finger 2)
- Pik3cg (phosphatidylinositol-4,5-bisphosphate 3-kinase catalytic subunit gamma)
- Icosl (icos ligand)
- Stat1 (signal transducer and activator of transcription 1)
- Stat4 (signal transducer and activator of transcription 4)
- Tyk2 (tyrosine kinase 2)
- Bcl6 (B cell leukemia/lymphoma 6)
- Slamf6 (SLAM family member 6)
- Rc3h1 (RING CCCH (C3H) domains 1)
- Il13ra1 (interleukin 13 receptor, alpha 1)
- Pou2af1 (POU domain, class 2, associating factor 1)
- Lat (linker for activation of T cells)
- Suv39h1 (suppressor of variegation 3-9 1)
- Cbx5 (chromobox 5)

Phenotype: abnormal CD4-positive, alpha-beta T cell physiology
any functional anomaly of the subset of T lymphocytes that carry the CD4 marker, recognize intravesicular peptides bound to MHC class-II molecules, and turn on antibody production
Identifier: MP:0005463
Synonyms: abnormal CD4+ T cell function; abnormal CD4+ T cell physiology; abnormal CD4-positive T cell physiology; CD4+ T cell dysfunction
Parent terms: is a abnormal T cell physiology
Child terms with annotated genes: abnormal T-helper 1 physiology (49); abnormal T-helper 2 physiology (60); abnormal T follicular helper cell physiology (2); abnormal T-helper 17 cell physiology (3)
